MP:0003658 abnormal capillary morphology
Mus musculus, Enrichr library MGI Mammalian Phenotype 2017

Set type: genes associated with a phenotype

Genes (30):
- Amot (angiomotin)
- Meis1 (Meis homeobox 1)
- Lama4 (laminin, alpha 4)
- Eng (endoglin)
- Ptger4 (prostaglandin E receptor 4 (subtype EP4))
- Plvap (plasmalemma vesicle associated protein)
- P4ha1 (procollagen-proline, 2-oxoglutarate 4-dioxygenase (proline 4-hydroxylase), alpha 1 polypeptide)
- Hsd17b7 (hydroxysteroid (17-beta) dehydrogenase 7)
- Wasf2 (WASP family, member 2)
- Vezf1 (vascular endothelial zinc finger 1)
- C1galt1 (core 1 synthase, glycoprotein-N-acetylgalactosamine 3-beta-galactosyltransferase, 1)
- Zmiz1 (zinc finger, MIZ-type containing 1)
- Cbfb (core binding factor beta)
- Pdgfb (platelet derived growth factor subunit B)
- Col15a1 (collagen, type XV, alpha 1)
- Tab1 (TGF-beta activated kinase 1/MAP3K7 binding protein 1)
- Lpl (lipoprotein lipase)
- Cdsn (corneodesmosin)
- Itgb8 (integrin beta 8)
- Vegfa (vascular endothelial growth factor A)
- Il6 (interleukin 6)
- Nid1 (nidogen 1)
- Ankrd17 (ankyrin repeat domain 17)
- Angptl4 (angiopoietin-like 4)
- Foxm1 (forkhead box M1)
- Fbln1 (fibulin 1)
- Dll4 (delta like canonical Notch ligand 4)
- Lif (leukemia inhibitory factor)
- Unc5b (unc-5 netrin receptor B)
- Snx13 (sorting nexin 13)
